Organism: Homo sapiens
Source: miEAA, GO Annotations indirect mature

microRNAs (3):
hsa-miR-374b-5p hsa-miR-375-3p hsa-miR-98-5p

microRNA set: cardiac endothelial to mesenchymal transition (GO:0140074)
